Organism: Macaca mulatta
Source: Gene Ontology annotations
Aspect: biological process
Evidence codes: IBA biological aspect of ancestor; IEA electronic annotation

Genes annotated directly (3):
- IL9 (interleukin 9): involved in, IEA
- JAK3 (Janus kinase 3): involved in, IBA
- LOC114669853: involved in, IBA

Genes annotated directly: involved in, IBA; IEA (6):
- STAT3 (signal transducer and activator of transcription 3)
- STAT1 (signal transducer and activator of transcription 1)
- IL9R (interleukin 9 receptor)
- JAK1 (Janus kinase 1)
- STAT5A (signal transducer and activator of transcription 5A)
- IL2RG (interleukin 2 receptor subunit gamma)

GO term: interleukin-9-mediated signaling pathway
The series of molecular signals initiated by interleukin-9 binding to its receptor on the surface of a target cell, and ending with the regulation of a downstream cellular process, e.g. transcription.
Identifier: GO:0038113
Synonyms: IL-9-mediated signaling pathway; interleukin-9-mediated signalling pathway
Parent terms: is a cytokine-mediated signaling pathway; part of cellular response to interleukin-9
